Organism: Xenopus tropicalis
Source: Gene Ontology annotations
Aspect: molecular function
Evidence codes: IBA biological aspect of ancestor

Genes annotated directly: enables, IBA (7):
LOC100496215, LOC100496635, slc1a1, slc1a2, slc1a3, slc1a6, slc1a7

GO term: glutamate:sodium symporter activity
Enables the transfer of a solute or solutes from one side of a membrane to the other according to the reaction: glutamate(out) + Na+(out) = glutamate(in) + Na+(in).
Identifier: GO:0015501
Synonyms: sodium/excitatory glutamate symporter activity
Parent terms: is a amino acid:sodium symporter activity; is a sodium:dicarboxylate symporter activity
